Organism: Drosophila melanogaster
Source: FlyBase phenotype annotations (phenotypic class, or the anatomical structure affected)

Genes whose perturbation gives this phenotype (2):
- Fas3 (Fasciclin 3): Fas3<E25> PMID:9374410; Fas3<Mhc.PC> PMID:9374410
- Tig (Tiggrin): Tig<x> PMID:9521906

Phenotype: muscle cell of abdominal 6 ventral longitudinal muscle 3
Any muscle cell (FBbt:00005074) that is part of some abdominal 6 ventral longitudinal muscle 3 (FBbt:00058699).
Identifier: FBbt:00000894
Synonyms: A6 VL3 cell
Parent terms: is a muscle cell of A1-7 ventral longitudinal muscle 3; is a abdominal 6 ventral longitudinal muscle cell; part of abdominal 6 ventral longitudinal muscle 3
